GO term: negative regulation of pre-miRNA processing
Species: Bos taurus
Database: Gene Ontology annotations
Description: Any process that stops, prevents or reduces the frequency, rate or extent of pre-microRNA processing.
Identifier: GO:2000632
Synonyms: negative regulation of miRNA maturation; negative regulation of pre-microRNA processing
Parent terms: is a negative regulation of miRNA processing; is a regulation of pre-miRNA processing
Regulates: negatively regulates pre-miRNA processing
Aspect: biological process
Evidence codes: IBA biological aspect of ancestor; ISS sequence or structural similarity

Genes annotated directly (1):
- BCDIN3D (BCDIN3 domain containing RNA methyltransferase): involved in, ISS; IBA
